Organism: Homo sapiens
Source: miEAA, miRPathDB GO Molecular function mature

microRNAs (16):
- hsa-miR-181c-3p
- hsa-miR-19a-3p
- hsa-miR-18a-5p
- hsa-miR-6881-5p
- hsa-miR-4520-3p
- hsa-miR-2115-3p
- hsa-miR-1233-5p
- hsa-miR-1343-5p
- hsa-miR-155-5p
- hsa-miR-6774-3p
- hsa-miR-4633-3p
- hsa-miR-6500-5p
- hsa-miR-6778-5p
- hsa-miR-3677-3p
- hsa-miR-939-5p
- hsa-miR-186-5p

microRNA set: GTP binding
